# negative regulation of platelet activation

Organism: Homo sapiens
Source: Harmonizome dataset GO Biological Process Annotations 2023
Set type: biological process
Association: gene-biological process associations from curated gene annotations
Measurement: association by literature curation

Any process that decreases the rate or frequency of platelet activation. Platelet activation is a series of progressive, overlapping events triggered by exposure of the platelets to subendothelial tissue. (Gene Ontology, GO_0010544)

Genes (16):
- C1QTNF1 (C1q and TNF related 1)
- SERPINE2 (serpin family E member 2)
- NOS3 (nitric oxide synthase 3)
- PDGFRA (platelet derived growth factor receptor alpha)
- F2 (coagulation factor II, thrombin)
- CEACAM1 (CEA cell adhesion molecule 1)
- PRKG1 (protein kinase cGMP-dependent 1)
- CD9 (CD9 molecule)
- ADAMTS18 (ADAM metallopeptidase with thrombospondin type 1 motif 18)
- SH2B3 (SH2B adaptor protein 3)
- APOE (apolipoprotein E)
- PDGFB (platelet derived growth factor subunit B)
- PRKCD (protein kinase C delta)
- ALOX12 (arachidonate 12-lipoxygenase, 12S type)
- THBD (thrombomodulin)
- PDGFA (platelet derived growth factor subunit A)

Link: http://amigo.geneontology.org/amigo/term/GO_0010544
